Organism: Danio rerio
Source: Alliance of Genome Resources disease annotations
Evidence codes: IEA electronic annotation

Associated genes (1):
- kif4 (kinesin family member 4): implicated via orthology, IEA based on KIF4A (Hsa)

Disease: non-syndromic X-linked intellectual disability 100
A non-syndromic X-linked intellectual disability characterized by mild to moderate intellectual disability that has material basis in hemizygous mutation in the KIF4A gene on chromosome Xq13.1.
Identifier: DOID:0112040
Synonyms: INTELLECTUAL DISABILITY, X-LINKED 100; MRX100; XLID100; X-linked intellectual developmental disorder 100; X-linked mental retardation 100
Parent terms: is a non-syndromic X-linked intellectual disability; is a X-linked recessive disease
